Organism: Homo sapiens
Source: Enrichr library Rummagene signatures
Set type: gene sets mined from supplementary tables of open-access papers
Resource: https://rummagene.com/

Labelled up (1402):
HIVEP3, LEMD3, TUFT1, PTN, FNDC3B, CRISPLD1, ENO2, MTCL1, HPCAL4, TNFRSF10C, RCOR1, GPR63, HEATR1, ATOSA, GRPEL1, LLPH, EIF3J, PTX3, IL1RAPL1, PPP2R2A, MRPL30, KLHL20, MRPL39, APOBEC3F, AP3S1,
ARID5B, LGALS3, SEC24A, MMP24, REXO2, OXSR1, VMP1, VPS37A, ARHGEF12, DCP1A, SAT1, CD44, ZNF462, APOBEC3H, TCIM, CDH2, HMGB3, GABRA5, TSC22D2, RSRC2, SSPN, ATCAY, TNFRSF10D, STX6, EMP1,
NFYB, CARNMT1, DCLK1, CANX, RLIM, PTBP2, TXNDC9, LTBP2, AP1S2, MAP4K4, PPP2CA, ALS2, TMEM81, TGIF1, PDP1, ENAH, NT5E, YWHAG, DDAH1, ATF3, CCL2, UTP20, THOC3, XPO6, GPR137B,
TRAM1, NOX4, USP12, COL4A1, MTAP, RALYL, PSG1, CSRP1, ZBTB2, SERPINA1, SKIL, GRIK4, CCAR1, DHCR24, SLC35G1, CAMK2N1, LGR4, EDIL3, IL17RD, GADD45B, ABCA12, UBP1, LBR, GLRX, ACTR2,
GPATCH4, SLAIN2, S100A2, RNMT, LAMC2, ETV6, STAMBP, NEK6, PCDH11Y, SPRED1, FLRT2, FAS, KIRREL1, NCOA3, ARAP2, SLC35F6, LAMA3, ABHD2, COL17A1, IFITM2, G3BP2, IPO5, PAK2, PDK3, PDE5A,
SEPTIN7, PYGO1, SGTB, PTTG2, SHROOM4, ADAMTS1, TMEM158, MYH9, ZBTB10, HDAC2, FAM110C, FBLIM1, SPCS3, NEBL, ATXN3, SMAD7, ZNF566, DIO2, WDR47, CLIC4, NPC1, TNFAIP1, FLT1, MBNL1, CDKN3,
LRRFIP1, ANKRD33B, PRSS23, RNASE4, ZNF562, ZNF585A, GPX8, RAB12, PFKFB3, CDK17, MBIP, CDKN2A, FRMD6, STON1, CTHRC1, STOM, ELL2, SYNJ2, PABIR2, B3GALT2, GLS, SYNCRIP, RGS2, LACTB, DAPP1,
CWF19L1, RBBP8, FSTL5, BAALC, ZNF281, CXXC5, NUAK1, MGST1, RHOBTB3, HMOX1, RBM7, PPP1R3C, ACAT2, RAP1B, PICALM, BABAM2, DIPK1A, BLOC1S2, S100A11, STON1-GTF2A1L, PPP1R3B, TOR1AIP2, RAC1, RFTN1, RYK,
NUP88, CXCL5, TAC3, OSER1, ACTR6, UFM1, CYP1B1, CCT8, DSC2, ZSWIM6, ASAP1, DERL2, CTNNA1, ZNRF3, MDM2, RPL36A, IL1RAP, TOX3, DOP1B, GJA1, MAN2A1, GBE1, BHLHE41, TBK1, SGK1,
AADAT, CHD1, RGS4, CNTN2, PLAU, RIMS2, TMCC3, PLS1, OSBPL10, OTUD3, SHROOM3, MRPL32, MSMO1, PELI2, CCSAP, MFAP5, CAPZA1, CLDND1, SNRPB, DUSP4, TRAPPC2, TEAD1, KIF5C, RBM24, PDCD10,
RARS1, TFB2M, CD24, DNAJC6, PYGL, SIPA1L2, EEF1E1, UBFD1, CCN2, CDH6, PTPN14, AMOTL1, MRPL42, SYT1, SERPINB2, PCSK7, FOXP1, RASSF3, PDE4B, CREB5, SNRPG, PGRMC2, LMOD1, PRKCI, CHD1L,
TANK, DYNLT3, CD55, MET, TBC1D19, TRMT10C, PRDX6, UAP1, HK1, TMSB4X, TMC7, SERTAD2, ADTRP, MAPK1IP1L, MAGOHB, RNF169, LSMEM1, SERPINB6, CLK1, NELL1, VTA1, GLIPR1, ARL5B, PIP5K1A, RBPJ,
HAPSTR1, RAB30, DDIT4L, CLIP4, MME, AHNAK, WDR89, HMGCS1, RAPGEF6, COL5A2, LASP1, NOA1, HELZ, NUAK2, PSMA6, LOX, LMO1, ATP6V1B2, PGM2L1, COL8A1, LRRC8B, FSTL1, FTSJ3, NABP1, KLHL4,
ALPK2, MAP2K4, VBP1, TRAPPC8, MTMR9, SH3RF2, CD46, EFCAB5, SIRT1, CNIH4, CXCL6, IVNS1ABP, LRRC59, UXS1, UBE2D1, SNIP1, HACD1, PITPNB, CSGALNACT2, HBEGF, YWHAB, S100A16, ELF1, ITGA5, MAP7D3,
OPTN, PPP2CB, SUPV3L1, COL25A1, STK38L, LARP1B, F2RL1, MYPN, CDYL, UBA6, FBXO38, KLF10, ZNF286B, LITAF, IL13RA1, PPP4R2, APBA1, RUNX2, CNIH1, NUDT9, OSMR, SLFN13, WWTR1, DENND2B, MRPL13,
SELENOI, SFRP4, TAX1BP1, AAGAB, TSTD2, SEMA3A, GABRB2, NPTXR, PSMD10, S100A6, BZW1, NEDD4, CEBPZOS, NID1, PTHLH, THBS1, RALA, AXL, TRIB1, SEL1L3, RANBP9, FOSL2, AKAP12, WWC2, ZNF136,
PFDN4, OTUD7B, SACK1B, GPR176, S100A13, UBQLN1, SNX25, PHLDA1, GRIA1, VPS41, USPL1, STK38, POU2F3, FGFR1, STK17B, MAML2, ADAM32, DUSP1, MFAP4, PDIA6, MAP2, CDC50A, ABHD12B, MEX3C, CADM2,
SF3B6, SGPL1, CSRNP1, KBTBD11, PRRG3, DCAF1, MMP1, GLIPR2, BPNT2, RAB11FIP5, SERPINB8, UGCG, FOXC1, MATN3, DSEL, HPRT1, PRSS12, CCL20, EHF, C2CD3, AGPS, ABCA1, SLC5A12, MYCN, MCMBP,
SCP2, KRABD5, CCDC85C, YWHAQ, RND3, GLRX3, BACH1, KCND2, ICAM1, KIF13A, MB21D2, BACH2, ACTA2, IFITM3, PPFIBP1, ANKRD13A, CD68, VASH2, CSNK2A3, SCD, ERI1, UBASH3B, APOBEC3D, TCEAL7, BLM,
PLEKHG1, ASB15, NAMPT, SMS, CPEB4, NPHP3, MYADM, APC, AZIN1, NPPB, STAM, PRPS2, PER2, NUTF2, PMEPA1, NUP58, KCTD11, SLC30A10, JMJD1C, TRIM55, BCL11A, MSRB3, SLC25A36, STMN2, RIOK3,
RBM27, APOBEC3G, DDR1, MAMDC2, ENO1, ZNF266, RAB3C, ZNF597, NFIB, AJUBA, RFK, NCALD, DACT1, NFIL3, SLC1A3, EXOSC9, ZNF582, SPRY1, CNKSR3, WDR75, GTF2H2C, WDR26, VSNL1, TDO2, RPS6KA3,
FN1, ROR1, IL1A, PAM, DHX15, TIMM17A, EOGT, PRKAB2, TSPAN5, DIS3, ACLY, NRG1, AMTN, YTHDC1, GART, LRRN1, REST, GTF2E2, RAP2C, AKAP6, HMGA2, PMCHL2, OR51E2, CAB39, FBLN5,
NOC3L, DLG5, AAK1, NRAS, FSD2, MEST, PSG9, RNF111, MRPL50, FAM221A, AIMP1, FGFBP3, NUDT11, IER3, MMP10, A2M, BRIP1, GFRA1, TUBB3, SPOCD1, FCF1, DDIT4, MTMR7, SH3BGRL2, KBTBD8,
CCDC6, TTC1, CPA4, WARS1, MBD2, CDH13, GTPBP4, TPM4, PSMB1, ABL2, CADPS, BEND4, NWD2, MPHOSPH6, NCOA7, MYL12B, CD83, B4GALT5, PDLIM3, INTS13, ANKRD45, PUM3, DSTYK, PDK1, AHR,
PPM1D, LCTL, ENC1, CABYR, PEG10, COPG2, PLEKHA8, BBOX1, DCX, SNTB1, RAB9A, OXCT1, FERMT2, SBF2, SLC4A7, VAMP5, LRCH2, CCNL1, RAB31, ATP7A, ARHGAP29, MTHFD1L, MCL1, CEACAM6, CDH18,
FZD8, CAP2, ZCCHC7, GNG12, DUSP5, BTG3, NR5A2, NUDCD1, ACSL1, LRRC20, CCNI, SLC2A3, PTP4A1, ZDHHC21, UBE2V2, TPM3, PSG3, MAP4K5, SFR1, BTG2, RNF217, PCDH11X, RPS27L, F2RL2, HSD17B2,
UHRF2, UHMK1, TNC, FOXJ3, ATP6V1D, YBX1, ODAM, CYLD, ALCAM, OSBP, CALM2, EIF4E2, ZMYM5, TNFRSF10B, ZNF585B, KRT18, OSTC, PRKACB, PTTG3P, ZNF641, CDH11, SUSD4, BFSP1, FLVCR1, ZNHIT6,
IRGQ, PARVA, CALD1, DYRK1A, EIF1AX, TNFRSF12A, OPRK1, HES1, ACTG2, MIMS1, ASCC3, VIM, ANXA2, TNFRSF10A, STEAP3, PRDM1, PSG8, ANKRD1, PTRH2, UBE2J1, BTBD1, BAG4, ARHGEF3, ATP13A3, CDC5L,
RABGGTB, STXBP5, CORO1C, RSPRY1, FDPS, INPP5F, NME1, GEM, KCTD4, DUSP10, GTF2H2C_2, SLC16A2, ITGB3, SERPINA3, TRIO, NTF3, RAB21, YWHAZ, PDE10A, RRAGA, FNBP1L, NRIP3, PRPF38B, LDLRAD4, TXNRD1,
CLDN6, IL11, MORF4L2, YY1, ERO1A, IDS, ADM, SCN3B, ANKRD13C, NIP7, PAWR, NFX1, PANK1, RAB3GAP1, RNF24, TERF1, NRCAM, CEACAM7, TP53BP2, SPIRE1, HNRNPA3, COX15, TSPAN2, FHL1, PNP,
ARPC2, XRN2, SEC61G, TDG, GASK1B, PPP4R1, MAPK6, ITPR2, SEMA3C, PTTG1IP, FLNB, FAM177A1, TUBB6, EIF1AY, PTGFRN, CDCP1, OTUD6B, EPPK1, ACTB, ITGB1, PALLD, MMADHC, SLC7A1, ALKAL1, H2AZ1,
PPFIA2, SCARB2, APOBEC3B, UBL3, RBIS, TNFAIP3, DKK2, NFASC, ANXA1, UGDH, NAV1, HERC3, IBTK, PTPN12, NIFK, RTN1, SINHCAF, RAN, WDR3, VPS4B, GTF2H2, KHDRBS3, GCNT1, SRGAP1, SOCS3,
MFGE8, NRP2, AOX1, DST, IFT57, TMSB10, IRF2BP2, COG3, FARP1, KBTBD2, MARVELD2, BIRC3, DIP2B, DCAF4, ENTREP1, HMGCR, RAB22A, HPS5, CDKN2B, RNASE1, OGFRL1, SCN3A, TET2, SLC2A14, SLC1A2,
FBN2, UHRF1, KCNH8, ADAM28, JUN, TSPAN15, EVA1A, CTSV, PLS3, ZNF217, MSL2, LUZP1, SERAC1, KPNA2, IER5, NDRG1, ARPC3, ST7, LRRC8A, STMN1, GAD1, THOC7, IQGAP1, EML1, CTH,
UMPS, P4HA2, RBFOX1, DKK1, THADA, USP15, MITD1, PLAA, TM4SF1, MYO3B, ZYG11B, DCAF13, PRKAA1, RCAN1, ITGAV, BHLHE40, APOOL, NES, YAP1, ETV3, MICU3, RIMS1, NRP1, SPECC1, SAMD4A,
NTRK3, KL, DNTTIP2, ATP2B1, CDC6, CHST7, EXT1, AMD1, RIMKLA, KIF1B, INSIG2, MRTFA, SAMD12, PSMD12, ATXN1, HNRNPH3, P3H2, SOX11, VCL, PPIL4, MAFF, RRN3, CD59, RBMS1, DNAJC25,
KRAS, CDK7, RNF19A, KIAA1217, HDAC9, ME2, TMEM131L, PARPBP, KLF7, UBE2E3, GPCPD1, ARL14, PIM1, BMP5, FEM1C, RNF182, RBMS2, FASTKD2, TPMT, TAGLN, CTNNB1, TUBA4A, ACOX2, EDARADD, ATP8B1,
ADAM19, GALNT13, MRPL51, CEACAM1, CST6, YBX3, ANXA2P2, KDM5B, SLC15A5, CELF3, GJC1, TIMP3, ITGA3, MBNL2, CYP51A1, TMEM144, SSH1, LIPG, KCNQ5, INHBA, CA12, HIVEP2, ABCC5, DPYSL2, RARB,
FLOT1, ETF1, KDM3A, AGPAT5, MTREX, FRG1, STARD3NL, DCAF4L1, FRYL, PIP4K2A, TMEM167A, LSM14A, ERRFI1, SNRPGP15, SPRY2, SLC9A7, CCNG2, VPS35L, CAP1, ANO4, SNRPD1, NCAM1, RUNX1, ARL4A, IPO7,
GRPR, WEE1, RRAS2, HK2, XRCC5, MYL6, SOCS6, MACF1, CTSL, TMX1, CNR1, INA, SLC25A32, SEPTIN10, C2CD4A, USP9X, GNPTAB, PMCH, RPF2, EGR3, RAI14, RRAGD, CORO2A, UBA2, PFDN1,
PFKFB4, GARRE1, ZNF207, VCPKMT, TRNT1, PHACTR4, RBP1, RGS5, SOX4, ZNF267, NIPAL2, TUBA1C, PTP4A2, FBXL2, GMNC, SERPINE1, SSH2, MYOF, TARDBP, SLC19A2, MRPL1, FGF1, NSD3, SHOX2, MED18,
LMO7, RIMOC1, SIK2, SYTL2, SLC39A10, DAB2, GBA1, POLR2B, ETS1, PSTPIP2, SRP72, MAP3K7, CDC7, TMEM45B, TRIM2, ASPN, GCH1, RFX7, RFLNB, BNIP3L, KLHDC10, DYNC1I2, RAB8B, ITSN1, SIX4,
EDN1, RRN3P2, RAP2B, POLR2H, AMMECR1, CD274, LIF, WDHD1, NEDD9, DHX29, RGL1, PCSK5, PMCHL1, LRCH3, ARRDC3, DDX47, UCHL3, ETS2, NSDHL, NUP153, TNS3, OXTR, MAPRE1, TGFB3, ONECUT2,
IGFBP3, PTAFR, SMAP1, CCL7, GBP3, PRKAA2, COTL1, EPS8, COPS4, MID1, CCKAR, LAPTM4B, HGF, PRKCB, GTF2E1, SYTL4, LRRC8C, FAM219A, MYO1E, B4GALT6, AKT3, MYL12A, F11R, SERTAD4, NLN,
TMEM165, GPNMB, EPCAM, TRIAP1, PPP3CA, CLK4, RNF181, LEMD1, RAB32, ELMO1, CRY1, CEACAM5, PPP2R1B, ABCE1, JPT1, PSG7, MTMR3, NKRF, TOR1AIP1, KCNA3, PPA1, ATP6V1G1, DCAF4L2, NT5DC3, PTK2,
FBXO32, DPYD, PDZD8, GTF2F2, SMIM17, USP3, TMEM200C, PTTG1, SLC1A1, FNDC3A, RDH10, ELP3, BMAL2, AK6, FHIP2A, SSBP1, SMURF2, MXD1, GABRA2, ERBIN, IL18, NUDT10, WSB1, ETV1, MNAT1,
MSN, PDLIM5, KDM7A, TXN, CAVIN1, LPP, WDR1, CFI, DRAM1, XIRP1, TCEAL9, L3HYPDH, MIDEAS, IFRD1, ZC3H15, FST, ARSJ, LATS2, BGN, PLEKHA8P1, ARF6, PSMC6, ACBD3, ATP6V1C1, TUBA1A,
CREM, LRRFIP2, RASA2, GMFB, RNF11, BTLA, HBS1L, TUBB, TTC39C, LRATD1, PGK1, FAH, MYLK, GBP2, MEX3A, HIVEP1, PSG4, SPRY4, UTP25, ZMAT3, RAP1BL, LNX2, DNAJC25-GNG10, PSMD14, MED21,
LRATD2, HS3ST3A1, YWHAH, RYBP, KLF6, BTBD10, DLC1, GABRA1, CDC27, XRCC4, RAD23B, RLF, OCIAD2, CCN1, NRIP1, PMAIP1, PCNX2, GTF2H1, RPE, SKIC8, TUBA1B, DUSP6, FGF5, ITGB6, LIN7C,
TPCN1, EDN2, ANO6, HIPK2, FJX1, BLOC1S6, RASGEF1B, CSNK2A1, PVR, KCTD3, GABRG1, NSA2, ANXA13, CCT2, SLU7, MINAR1, FOXO1, CCDC50, AMOTL2, ACVR1, KLHL14, IKBIP, DEPDC1B, POMP, UBE2H,
SMC5, SLC20A1, ACTR3, CTTNBP2NL, S100A10, SLC16A9, TMOD3, DOCK2, SPDL1, IGSF9B, ZFP36L1, HKDC1, DLG1, KLF5, AIG1, NOP58, OGA, ZFP36L2, BAG5, PDGFC, PLEKHA1, PELI1, PALM2AKAP2, DCUN1D3, ATP6V0D2,
COL1A1, MINDY2, ATP5MK, DPM1, AHNAK2, PSG6, FHL2, IRS1, SVIL, SLC26A7, LIMA1, TOX, LETM2, ARL8B, F2R, PLAUR, GNAQ, CCNH, BCL6, SNAP23, ANXA3, GPR87, LAYN, CRIM1, UBE2W,
CSNK1A1, SCIN, THSD7A, CHN1, AIF1L, ZWILCH, CLDN1, PDLIM1, CGRRF1, ACTN4, EIF6, CPEB2, SC5D, GNPNAT1, LAMC1, VCAN, EHD4, RPEL1, VWA5A, MYO5B, TFB1M, ZNF286A, NMT2, SLC43A3, XPR1,
PFN1, ANG, E2F3, LHFPL3, FZD6, KLHL5, HSPA13, CDC42, SUSD5, RAE1, NUDT15, DMRTA1, TENT4B, ADAM9, GADD45A, HIF1A, ACTN1, TPM1, COPS2, FAM91A1, ZNF561, ELK3, PCGF5, SULT1C3, FMNL2,
TBC1D23, PDGFB, GPRC5A, TNFRSF9, KPNA4, DCPH1, PCDH7, SNCA, PABPC5, DGKA, PHLDB2, BTF3L4, GOLT1B, GATC, RASSF1, VXN, GPN1, CAV2, KCMF1, JKAMP, AFF4, CAPN2, SULT1C4, RP2, GBP1,
ANGPTL4, RBFOX2, CD47, CSTF3, WASL, HSPA12A, GCSAM, RBPMS, SRSF1, COL11A1, TPRG1, SIX1, STC2, GABRG2, PPIA, CDK19, FGGY, RPL36AL, ZFHX4, SSR3, PAICS, F3, SLC35E1, JADE1, SLFN11,
SLC7A6, MYL10

Gene list: PMC7505550-mmc3.xlsx-Sars24h Vs Mock Up-Unnamed 0
Study: PMC7505550
